Disease: neurofibromatosis-Noonan syndrome
Species: Homo sapiens
Database: Alliance of Genome Resources disease annotations
Description: A RASopathy characterized by neurofibromatosis and manifestations of Noonan syndrome including short stature, ptosis, midface hypoplasia, webbed neck, learning disabilities, and muscle weakness that has material basis in heterozygous mutation in NF1 on chromosome 17q11.2.
Identifier: DOID:0111683
Synonyms: neurofibromatosis type 1-Noonan syndrome; neurofibromatosis with Noonan phenotype; NFNS
Parent terms: is a autosomal dominant disease; is a RASopathy; is a Noonan syndrome; is a neurofibromatosis
Evidence codes: IAGP association of genotype and phenotype

Associated genes (1):
- NF1 (neurofibromin 1): implicated, IAGP
